Organism: Homo sapiens
Source: GTRD 20.06 (part 11 of 12)
Method: at least one ChIP-seq meta-cluster of the factor in the promoter, -1000 to +100 bp from the transcription start site

Bound genes, continued:
HLA-DMA, ENSG00000272994, SH3PXD2A, DIO2, ENSG00000241102, CLEC16A, QRFP, RN7SKP12, LINC02404, ZNF33A, UNCX, ENSG00000226356, SNORD115-40, NEPRO-AS1, ENSG00000227203, ZBED3, SMARCC2, FBXO34-AS1, GJC3, CLEC2L, ENSG00000250243, SAMD4B, MIR3154, ENSG00000281162, OTUD5,
SAP18P1, ENSG00000215464, CDH26, LINC02569, AC005225.2, ABCA10, SLC25A27, AC091167.5, ENSG00000251161, AC024337.2, CLCNKA, HCG25, MIR6754, GCC2, AC006064.5, IGKV1-27, MIR1244-3, ORAI2, C8orf76, MED25, SFRP4, DNAAF4, WDR33, AC010333.1, TUFT1,
MOAP1, GGA2, PRR16, MIR6776, ENSG00000268957, FZD7, CTSF, EPN2, AC025031.4, C6orf141, AC125421.1, MRGPRF, CCDC93, TRBV30, CEL, ENSG00000267305, VSX1, ENSG00000278305, DEFA6, KIF19, SKAP1, CACUL1, RALY, SRRT, TIMMDC1,
GTF2A2, AL162591.2, GATM, UBXN2A, NANOS3, SMIM23, MGC12916, SRPK3, CDH13-AS2, IGLV1-41, TACR3, AC112219.2, R3HDM4, ZNF736, AGT, KRT26, MTHFD1, ABCC12, ENSG00000213999, SNORA74, AP001922.3, PXK, TRGJP2, RNU4ATAC, NACA2,
ABHD15, SMC1B, ZNF772, MAP3K21, ENSG00000254279, SNORD65, NAT16, NIBAN1, SNORD62B, CNTN4, ZSCAN18, RNU6-1222P, ENSG00000226822, NOL8, RBL1, DNAAF8, ENSG00000267611, KLC4, CCDC82, GABBR2, AC023946.1, NUP50, ZNF280D, UQCC5, RAB1A,
NEFL, CTBP2P4, DNAJC17, RNU6-929P, FOSB, RPL18AP10, ARMCX3, ADPRS, ENSG00000241607, UTS2R, TMEM33, MIR138-2, LDLRAD4-AS3, SOCS2, TTYH2, LINC02078, NKX2-2, MTX2, ENSG00000214546, AC009148.1, RAB5IF, ENSG00000248958, HOXD12, ENSG00000266953, HTR2A,
P2RX2, EXOC6B, SFR1, CMTM5, AC068189.1, TRBC1, NAPSA, GXYLT1P5, RN7SL14P, PROCA1, ENSG00000226435, CRTC2, AKIP1, ZNF148, ZNF516, AP001160.3, SPATA31E1, PRCP, DNAJB4, MRGPRG-AS1, NGEF, MIR208B, AC137590.2, CLPP, ZNF671,
KCNH2, C12orf42, MYO10, RNU2-14P, ENSG00000272853, LYPLA1, TIMP1, AL138963.1, RPS19BP1, ACVR2A, MLC1, ENSG00000228366, ENSG00000267452, ENSG00000228288, NGF, THG1L, ENSG00000250350, ENSG00000259424, HMGXB4, MARK3, AL139123.1, KSR2, HDAC11-AS1, CRTAP, LDHD,
PSMD3, AC013391.2, ENSG00000283253, CCL20, ENSG00000272647, ENSG00000256937, CPA3, PDK2, ENSG00000178882, AP000692.1, LINC02880, ENSG00000261299, AMHR2, TMEM101, FZD2, ENSG00000213543, TRPM1, ASAP2, STIL, LHFPL2, G2E3-AS1, CLDN34, ENSG00000248873, OLFM1, LRFN3,
SGCA, NGB, SERGEF, ENSG00000232815, RNU6-147P, GIT2, ENSG00000259239, TMEM123, NOL4L, NHLRC4, SH2B3, PSMD1, ENSG00000250538, ENSG00000226041, ENSG00000243038, SNORD52, AL355076.2, ARHGEF25, COQ10B, LAMTOR5, ENSG00000214265, SETD4, CAPN12, YPEL4, COX8C,
ANKRD36BP2, TMEM192, ANAPC13, ZNF705A, RBM7, POLR2C, OPRL1, ENSG00000270876, TYW2, MFAP2, ADAM10, AL451049.1, SACK1F, TMEM201, ENSG00000235494, USB1, LOC105370791, Z97353.2, XAB2, ENSG00000270917, PHEX-AS1, AC022893.2, ENSG00000237806, MIR3189, NBPF11,
LOC124902062, LINC02009, ENSG00000112541, ENSG00000280607, PPP1R1A, SEZ6L2, ZFP69, TRIM41, MGRN1, SGPP2, AC079313.2, AL451127.1, ENSG00000253817, ENTPD1-AS1, CD44, MAPT-IT1, AC011468.5, CMAHP, RNA5SP447, H1-8, AL445237.1, SLC25A22, HRAS, BCL7A, CASKIN1,
ENSG00000242001, BLOC1S4, AC006449.2, SLC36A4, ENSG00000256966, NFE2L3, ENSG00000230204, SNRPB2, NUBP1, ENSG00000260443, MIR5591, RAB4A, TMPRSS4, PLEKHA8, AC106037.3, RN7SL288P, KCNC3, DDHD2, ATG4B, MMADHC, ENSG00000238123, CYP21A2, ENSG00000267241, TEX9, VAC14-AS1,
ENSG00000213228, KRT8P28, MNT, MBD2, ENSG00000156273, CREBL2, TMEM240, ENSG00000250377, CTSL3P, SNHG31, HECTD1, PTPA, LOC100420864, MYHAS, KRT18P45, DQX1, LINC01972, ENSG00000271150, FYB2, ENSG00000237716, AC109349.1, ZNF100, AC011676.1, ENSG00000239539, AC006013.1,
SDHAF1, AC068987.3, LOC105379340, CLSPN, NSMCE3, LOC124900372, LIN28B-AS1, ENSG00000258476, CDIP1, CILK1, MIR4437, LOC124905951, ENSG00000232725, LINC00851, KRTAP12-5P, FANCA, AC245041.2, RPL35A, ENSG00000245330, RNF215, MRTFA, SLC36A3, ZNF576, ENSG00000237882, C16orf86,
RPL32P24, IFT88, PHF2, MBNL3, DUT, AL596244.1, ENSG00000276718, LINC01647, EAF1, MC4R, IGHV1-46, BCAS2, ENSG00000259521, ENSG00000228957, SLC17A7, AL031674.1, SAMD13, SIX3, CERK, KTN1, AC079031.2, PHKG2, NT5DC4, NEB, ENSG00000250292,
MIR101-1, MKRN3, BCL10, BLCAP, MIR3665, ENSG00000260007, IQGAP2, AL450327.1, MZT2B, DIPK1C, HMGCS2, OR7E116P, NOP16, ODAD1, ENSG00000236281, RRS1, PNOC, ENSG00000211678, TRBV2, CEP55, UBE2Q1, RP9P, GLB1L2, LPIN3, GTF2A1L,
SLC30A6-DT, TRIAP1, ENSG00000271495, RNU6-750P, DNAI7, CKLF-CMTM1, ENSG00000234556, PKD1, AC084018.2, C18orf32, MTSS2, THSD7A, ADCY5, MAPK6, MIR5583-2, DHFR2, RN7SKP16, KIAA0319, SERPINE2, MTHFR, SON, AC104184.1, FGF17, ENSG00000283445, CC2D1A,
MYL12B, ERLIN2, DICER1, HOXA11, AP006621.1, VASP, RTN4, AL162741.1, ENTPD1, MIR656, RNA5SP97, SLC22A5, PDXDC2P-NPIPB14P, ENSG00000274293, ENSG00000270427, AC023310.4, NCKAP5-AS2, LINC00967, ENSG00000230039, GPHB5, DES, ENSG00000266364, EIF4G2, EPB41, TAF7,
AC027698.1, STMP1, ATXN7, ENSG00000275157, CCT7, HERC3, ENSG00000257767, SLC34A2, ENSG00000220635, SLC35A4, HSD17B11, AL008723.2, ENSG00000236907, CLIC6, ENSG00000267786, MIR4682, GSTZ1, RN7SL493P, NXNL2, ENSG00000232362, ENSG00000250678, ENSG00000234353, ENSG00000259532, CSH2, ABHD4,
PPP1R26, ZNF831, IFNGR1, SNORD105B, LRRC78P, SYDE2, TNFSF12, IL7, GATA3, ENSG00000229239, CSHL1, CHGB, ENSG00000280082, ENSG00000257355, RNU6-32P, AL162400.2, ARHGAP19-SLIT1, ENSG00000228825, YAF2, SNX18, ENSG00000231978, GDPD2, COMMD5, ENSG00000278938, AL356481.2,
AHNAK, KDM3A, SRA1, INTS4, MORC3, AC012668.2, ASTN1, SLC25A39P2, PSMB9, CBX1, PER1, DNAH12, LOC105371430, LINC01013, UTP23, ZNF623, LOC100421386, CIBAR2, ENSG00000279648, CRB3, PGM1, SNORD104, TBX15, ZNF146, NQO1,
ENSG00000278901, NARS1, UBE2Q2P7, TAOK2, ENSG00000274977, CREB5, ENSG00000263370, ENSG00000270405, MIR6819, AC024560.1, PEAR1, CCDC91, FSD1, RHOC, NAPSB, HNRNPDL, VANGL2, AL160006.1, ZNF703, CPEB2, GPR61, CASP8AP2, PTX3, ENSG00000227295, NALCN-AS1,
BLTP3A, SF3B4, PTBP3, AL137076.1, AL390061.1, SSBP3P5, ENSG00000233255, ZNF257, CAPN1-AS1, ANKRD26, SPEG, BRMS1, SLC35F4, RPL26P27, EIF1, MRPL30, REC114, MFGE8, ACAA2, AC010969.1, CSMD2, IGHVIII-47-1, LINC01756, TDRKH, ENSG00000233367,
CT75, LINC02363, GNAS, POU3F3, AC079766.1, H2BC9, LOC158434, MAML2, SERPINB2, TBC1D5, SYS1-DBNDD2, AC108863.2, ENSG00000228348, LSM3, ENY2, DCC, AC026333.3, WNT2B, GLIPR1, NBEAL1, MAP3K4-AS1, IL24, ENKD1, RNA5SP175, SARS2,
RN7SL160P, AL133372.2, AP003355.2, ATL2, ANKRD39, MIR3135B, ENSG00000244561, NDUFB2P1, AARD, LOC124900339, L3MBTL4, ENSG00000226400, ENSG00000279741, C3orf62, ENSG00000279190, VWF, LINC02410, KCNC4-DT, LRRC25, MAD2L1, ENSG00000198948, ENSG00000279237, SNX11, RNF20, STYK1,
SLC6A4, ENSG00000234262, SLC47A1P1, ENSG00000238038, ENSG00000252190, ZZEF1, VPS37D, TRIML2, CHCT1, PSMA3-AS1, ERCC5, LINC02965, ENSG00000269307, ZNF514, MIR206, CLIC5, ENSG00000253676, LOC105373757, ZNF669, ANGPTL8, AC079907.1, WDR44, TSSK2, CSAD, UCK1,
ENSG00000217085, ENSG00000277269, MIR6806, AL512347.1, ENSG00000248491, TMEM263, ENSG00000214330, CDH15, C15orf61, ZFP90, ENSG00000270257, SLCO1A2, KRTAP9-1, BHLHE40-AS1, UGT1A10, AC015712.1, R3HDML, ENSG00000258679, ENSG00000188223, ENSG00000264538, CABP5, C1orf141, ISG20L2, LINC01776, LRRFIP2,
ZNF615, AC127496.2, AL133551.1, FTH1P2, ENSG00000230185, ENSG00000234091, ENSG00000213061, ATXN2L, SEMA4B, NRGN, ESRRA, ENSG00000236762, LCOR, CLPTM1, DPF2, CHRM1, KRT8P12, SNRPGP12, RPL15P13, TMEM62, MYORG, HNRNPD, ZNF34, PLA2G12B, SSTR3,
KCNIP1-OT1, LINC03065, NT5DC3, HMGCL, ENSG00000216813, ACTR1B, CABP7-DT, NUCB1-AS1, LINC00662, ILRUN, GARIN2, AC104985.2, BNIP3, ARNT2-AS3, AC110769.1, ENSG00000279453, AF124730.1, CRMP1, IL12A, PHRF1, LILRB5, HOXC-AS1, ENSG00000233028, LOC124900204, SYK,
ENSG00000260240, PEBP1, GTF2H4, ENSG00000279334, NENF, NPDC1, TMEM117, ZNF324, PPP1R35, MTCO2P32, TSPAN15, FOXN4, SNCAIP, PIP4P1, AC063943.1, KHDC1, PLA2G6, LINC01398, PART1, ENSG00000251569, NAGLU, RARRES2P9, TNNI1, XTBD1P3, TMEM200C,
XKR6, AC023813.3, PPP1R9A-AS1, LOC388282, DVL1, R3HDM1, AC138956.2, PPP1CB, AC013731.1, DGAT2L6, MIR3199-2, HMGB1P19, NFIC, ENSG00000223473, LINC00852, RAD21-AS1, GCDH, C17orf58, POLDIP3, ZNF563, CLEC20A, HBAP1, DMAC2L, ENSG00000277466, RN7SL296P,
ENSG00000252211, ENSG00000279584, LOC101928053, ENSG00000233352, FFAR3, LOC105379342, AC087276.2, HOXC13, ENSG00000224607, VMA12, LMAN1L, ZNF221, ENSG00000249650, ENSG00000267409, GUK1, ALDH3B1, WDR87, MANEA-DT, SSH2, TRPM6, RN7SL127P, ASPDH, NKIRAS2, HAUS8, HSPD1,
TFG, PIH1D1, LMF1-AS1, WNT1, ENPP1, AXL, DMRTA2, ENSG00000248521, AKAP19, RPS6KL1, ENSG00000219806, RPS18, TPRG1L, PRPF19, MIR3680-1, COMMD9, NOP10, RPGRIP1L, ENSG00000265031, AC009154.1, LRRC8E, ENSG00000171570, DDTP1, FUT1, SNORA5B,
ZNF285, LINC03133, ADGRG7, MIR376A1, POLD1, KRTAP10-5, TAT, METTL6, RAB21, ZNF282, SCGB1A1, ENSG00000218537, ENSG00000213409, MIR3165, SEC23B, ENSG00000228903, MIR758, ENSG00000270301, HS1BP3-IT1, MIR6131, U2AF2, AIFM3, MIR3125, RTBDN-AS1, ENSG00000265799,
MAP2K1, AP5Z1, SNORA50A, ALDH18A1, EMB, AC011455.1, WDR91, ENSG00000234337, GP2, TMEM215, AL365318.1, GOLPH3L, ZNF252P, ENSG00000240122, DEFA5, DHH-AS1, ENSG00000279551, LTB, MTNR1A, YTHDF1, SNORA80D, HAS2-AS1, PUM1, TMEM158, TRAK2,
MIR941-4, SAP30, SNORA73B, TSPEAR, CD164, PDIA2, EHF, ELF1, FTL, IFITM4P, EWSR1, H3P17, ITPKA, ENSG00000253413, LINC02268, KRTAP9-10P, AFAP1L2, TECPR2, ERLIN1, ENSG00000213763, RNU6-157P, PERM1, BCKDK, AC008703.1, ENSG00000231160,
CDV3, PLEKHB2, USP18, C5orf34, CEP83, LOC105372244, GABRA6, MIR323A, MED21, EZH2, PCBP1-AS1, NDRG4, EN2, ENSG00000232875, FOXF2-DT, TGM6, AC103769.1, DBF4, LINC00687, ZNF8-ERVK3-1, PDPN, TRAJ35, ENSG00000249255, EFHC1, ILDR2,
JTB, H4C4, OSTN-AS1, AC127521.1, NRDE2, UTY, CCDC71, LTBP4, AL139099.2, AL355472.3, TRAV18, CDCA2, ENSG00000183663, LACTB2, NRIP1, LIPT1, LOC100288803, AC090164.2, AL157392.5, AL049569.1, AC117394.2, TEX2, MIATNB, AP001269.4, SRC,
ENSG00000237499, CCDC146-AS1, XKR9, RPS27AP4, CFAP92, ENSG00000259712, TNFRSF18, CYB5D2, MYG1-AS1, ACKR5, ZNF417, CASC18, VILL, BUB1B, AL592166.1, RBMX2, DNASE1L2, KIRREL2, GHR, LINC02897, VIP, ENSG00000225880, INIP, RNU6-1332P, RNA5SP283,
ENSG00000283518, ENSG00000283108, GZF1, LOC101927825, PGF, EFR3A, COPS5, IKBKE, DNTTIP2, PTPRH, AC108676.1, ENSG00000137843, LOC101927608, BAIAP2-DT, GPR101, NFE2L1, AC005746.2, TRPC2, LOC124904802, CCDC150P1, MYRFL, PLEKHA4, TDRD1, PHC1, TNNT2,
NSRP1, UBE2G2, TESMIN, B3GNT7, DOCK2, PSMA5, ENSG00000278860, ANO9, ISM1, SLC5A6, AC034245.1, ENSG00000232044, ENSG00000226945, RPL18A, RGS11, AC114814.1, ENSG00000196301, AL359317.1, SAMD3, THOC3, USP25, PRR29-AS1, AC013644.1, BCRP3, ACIN1,
RPL23AP36, TRIM65, HINFP, SERP2, ALG8, UAP1, ENSG00000237979, GRM6, ENSG00000226243, FBXO11, ENSG00000228477, AC013451.2, ENSG00000275688, SELE, TGFBI, OXCT2P1, LOC124906142, YES1, ENSG00000278665, SPATA31G1, DYNLRB2, ENSG00000236278, KIFC2, GPAA1, IGHJ4,
ENSG00000249240, KLHL28, RNA5SP359, EIF1P5, ZDHHC5, CNDP2, NPPA-AS1, SPATA4, FFAR2, TGILR, TRBV23-1, ENSG00000267681, SLC4A11, ENSG00000231536, ENSG00000239736, WBP1, QKI, ENSG00000232722, TCTA, ENSG00000215006, SVIP, OSTF1, TPBG, DTX2, H3-3B,
ENSG00000283189, ENSG00000205596, TIPRL, FAM153CP, ENSG00000231967, ENSG00000245662, AC012676.3, CDKN2A, ENSG00000256632, HMGA1, ENSG00000230964, RAB3C, RNU6-1, ARAF, IL12A-AS1, PCP4, AL590644.1, AC133919.1, PPIL1, VIPR1, ZNF547, TTLL2, GSPT2, MIR4639, FBXO22,
MLLT11, TMEM74, ERG, ENSG00000226553, MIR4519, ENSG00000238225, ENSG00000230191, ZNF101, ENSG00000248452, TIMM8A, PDK4, SLC5A2, AC090607.5, ENSG00000250391, ORAI3, RHBDF2, ENSG00000220884, RN7SKP134, CISTR, FAN1, PCDHGB1, AC012456.2, RPL26P4, ENSG00000254633, KDM8,
AARS2, EFR3B, AGPAT5, LINC00327, DNAJB1P2, CUX1, LINC02907, ERO1B, MIR3202-2, ENSG00000235083, COLEC12, PDE9A, RNA5SP432, RNU7-19P, RHBDF1, ENSG00000251396, MIR493, AC011369.1, AC109464.2, KNTC1, LILRA2, SMIM32, ENSG00000232963, AP003717.1, PTPRN2,
WRN, ENSG00000230661, CD46P1, SNUPN, LOC391092, ENSG00000231920, ITPRIPL1, ERRFI1, ZNF618, CREBZF, ENSG00000151611, ENSG00000233396, ICAM4-AS1, PNLDC1, RNVU1-34, IKZF3, ENSG00000270576, GOLGA4-AS1, WNT7A, SEMA3F-AS1, IER3, LOC102467226, ACER2, MTCO1P31, MAPK12,
ENSG00000230309, ZBTB46, IPO4, WNT7B, ENSG00000267199, AC118553.1, TTLL9, LINC01168, TRMT10C, ANP32A, ENSG00000265179, PCF11, ENSG00000230227, ENSG00000261595, GTF2IP9, CALCRL, USH1C, RDH5, ENSG00000243300, AL121845.4, STT3A, ENSG00000279283, PAFAH1B1, LINC03100, PCDHB3,
STUB1-DT, ARTN, MIR6744, LOC124900396, PPP2R3B, ANP32BP1, HEATR6, TMEM61, LRRIQ1, ENSG00000233442, LINC01435, FCAMR, IPO9, CATSPERZ, ATXN7L1, CU104787.1, MTND1P2, MIR6080, CDH7, C3orf36, BRD8, AC090791.1, ZAR1, ENSG00000248517, ARFRP1,
KHNYN, RPL18P12, RNU6-494P, ZSCAN9, MIR4632, ENSG00000267827, SPTBN1, AQP6, HTRA4, MMP16, DHFR, ENSG00000256211, ENSG00000269514, TPCN1, GCFC2, CFB, PANO1, ZNF253, RNA5SP190, MIR567, ALKBH1, DOK3, HOMER3, PKP3, ENSG00000244573,
WIPF2, FBXO24, DMAC2, AC011676.4, MIR4716, ENSG00000225957, KIF18A, AGAP6, SEPTIN7-DT, EMX1, ISY1, LINGO3, ACER1, SMDT1, PRAMEF18, SBSPON, SLC52A1, AC078852.1, ICA1, ALDH1L1-AS2, CERS3, CCDC177, ENSG00000216331, PIK3C2A, AFAP1,
GALNT1, ODF2L, AC009803.2, PPP1R10, UBTF, AC108058.1, AP001619.1, TAFAZZIN, RN7SKP254, AC012676.4, VGF, GOLT1B, ENSG00000258788, CD9, MRPL34, RPS3AP10, RASD1, TSPAN3, CFL2, RPS6P17, SLC25A21, NOP58, AC004975.2, RPL37P15, ENSG00000265453,
AC011445.1, ART4, SLC25A31, AC079610.1, ENSG00000275161, ENSG00000274836, ENSG00000258815, RC3H1-DT, ENSG00000248015, ZPR1, ANKRD46, PES1, AC005562.1, PARP11, RPL31P52, MACO1, SEMA4C, MRTFA-AS1, NDUFC2-KCTD14, INTS10, RPS17P16, NKX2-1, RPL10AP2, PKN2-AS1, BCAT1,
OSBPL6, AL132801.1, ENSG00000224235, SINHCAF, SAAL1, IRX3, A2M-AS1, THEM4, ENSG00000280221, MIR3689E, AL049747.1, SPG21, ENSG00000273998, ENSG00000229498, PPP2R2B, ENSG00000263433, LINC01718, H2AC21, ENSG00000226863, LBX1, FREY1, ENSG00000222005, AL355803.1, KIAA0319L, RANBP1,
IGHD5-18, ABCG2, CLGN, AC009686.1, ZNF329, LOC105375844, SEPTIN2, MIR124-2HG, LINC02900, GHRLOS, AL109923.1, CCL22, CA6, TBC1D23, CASK, IZUMO1R, ENSG00000255139, ENSG00000250496, SBF2-AS1, ACHE, ENSG00000213711, SLC66A2P1, SBNO1-AS1, KCNJ8, MYADM,
CADPS2, SEMA7A, CAT, COL1A2, EGLN2, ZNF320, RSPH1, VSTM4, NRM, AC022367.1, METTL22, RASGRP1, AC009852.1, GAD2, POLRMT, ENSG00000232212, TIMELESS, LSR, ENSG00000231793, MPL, PYGM, ENSG00000280189, TRGV2, TRMT6, AC104187.1,
ENSG00000260290, GADD45B, ENSG00000226864, AL139254.1, HIPK3, USP22, RNU6-94P, NAA50P2, PDCD10, CHADL, LOC107984948, MIR548T, ENSG00000277755, AC037450.1, ENSG00000228665, Z97192.3, MIR542, ARL8BP1, RN7SL784P, RPS11P7, ENSG00000280778, PARVG, SH2D3A, AP000936.1, AP001972.4,
LSM8, ENSG00000259296, CCBE1, TMEM271, PAK1IP1, Vault-3, DLX5, CHST14, DDN-AS1, COL4A2-AS1, IGFBP3, RNU6-784P, PLPPR1, AC012506.1, ENSG00000278912, GRIA3, PACSIN1, ENSG00000232437, RPL28P5, ENSG00000283143, C3orf49, STAT4-AS1, ENSG00000266202, PCBP2, SEMA3E,
ENSG00000232646, AL360169.1, OIP5-AS1, TRGV11, SCGB1C1, RNU6-262P, SUSD2P1, G2E3, PHAF1, TNFRSF10B, SLC25A6P6, ENSG00000279876, MIR4487, SAA1, ENSG00000282870, RN7SL459P, ENSG00000258017, ANKRD29, RN7SL363P, LOC105377329, HERC2, ENSG00000280128, SH3BP5L, LOC124903398, PET100,
AL158211.3, ZBTB35, TANC1, SCGB3A2, PCED1B-AS1, LOC100419928, EPGN, ENSG00000267653, LOC107985579, TMEM108, BAMBI, CIRBP-AS1, IGLV3-16, ACBD5, PCYOX1, AP005273.1, ENSG00000178734, TMEM38A, ADORA3, MIR4736, PROK2, ARL10, AC002511.1, CACNA1B, NDNF,
RBM26, ENSG00000225905, TNNC2, AC051619.6, RNVU1-23, ZNF99, TMEM178B, TUBB6, IFT38, CALCR, ZNRF3, ENSG00000108958, ENSG00000246263, MYO5B, SERPINE3, ENSG00000270728, SH3BP5, RN7SL766P, PLXNA4, LINC00847, PPIA, ENSG00000278200, ALYREF, GTF2B, SF3A3,
ENSG00000231510, AP001432.1, P4HA2-AS1, ZSCAN16-AS1, ENSG00000201583, AC093512.1, ANKHD1-EIF4EBP3, AHDC1, ENSG00000231222, MRPS35, ENSG00000255835, ENSG00000230183, AL356309.1, AC022188.1, AL049871.1, ENSG00000257497, ENSG00000270069, LUARIS, RN7SL704P, MCUR1, SCARNA13, AP3M2, AL691432.2, CEP15, ATR,
TBC1D4, TMSB4X, MIR4692, GDF5, LOC107985222, LRRTM4, CRB1, OSGEPL1-AS1, ST3GAL2, CCHCR1, IFT27, MRPS18C, GSDMA, MRFAP1L1, MPHOSPH8, RNU5A-8P, CYTOR, LOC100288097, AC005674.2, SNX3, FTH1, ARSA, PRDM11, PRKAG2, TMEM80,
PDLIM3, PHOX2B, SDR16C5, ZSCAN20, IL34, SNORD116-25, FABP5, ACSL4, FANCM, IL7R, MIR3616, ASS1, MIR6888, CARD11-AS1, GNAI3, ENSG00000259231, KLHL31, REPS1, MORN1, AC132938.1, AC079070.1, ENSG00000249776, ENSG00000232022, ENSG00000221891, SERTAD1,
CPT1B, RAP2CP1, AC025287.2, DHX36, SCG2, OSTC, ENSG00000214322, CFAP91, DNAH9, ENSG00000258752, ENSG00000276675, LINC00954, RNU5E-4P, RASSF3, ENSG00000273179, ZNF385D-AS2, SMIM10L2A, WDR82, CTNNA1, ZNF600, ZNF675, ENSG00000197376, SLC19A4P, ESRP1, GBP4,
MIR4258, TOMM22, NOB1, RN7SL457P, ENSG00000236141, AP000317.1, TMEM123-DT, MT-ND4, RPL7A, ENSG00000172799, ENSG00000246095, UTP20, MMAB, GRIK1-AS3, LINC01874, AP002340.1, NFATC1, MAPK8IP3-AS1, SNORA40C, APH1A, EDN3, MIR7845, SCO2, B4GAT1, RN7SKP248,
AL513327.3, AC109479.3, SMYD3-AS1, SPAG16, SMNDC1, TMED3, MIR4476, LOC105372753, SCARNA2, ZNF136, AL139384.2, SESTD1, PTGS2, RNU7-182P, NDRG2, LOC105370103, MIR762HG, TEN1-CDK3, LOC100129734, TSEN34, ENSG00000236963, KRTAP5-7, IGHVII-22-1, AP001893.3, RXRB,
RPL12, LY86-AS1, ZNF106, KIAA1328, AC239868.3, FRMD6, SLC68A1, HEXD, NLRP14, WNT5A, ZG16B, LINC01503, FIG4, RAMAC, CCDC15, NELFCD, AC027307.1, ZNF398, ENSG00000268992, SLAMF7, ISX, SLCO5A1-AS1, ENSG00000272679, ADAM19, NR2F1,
LOC124905150, ENSG00000253832, RNU6-342P, ENSG00000232118, CDK16, CLVS2, ENSG00000279905, AC108868.2, ZNF805, MSRB1, CPTP, KICS2, OTOA, CHIC1, CPNE1, MCHR2-AS1, LINC01192, U2SURP, LINC02583, EBF1, CSDC2, ENSG00000258301, HELQ, SIRT7, MYH9,
ENSG00000233868, NEU2, PCNX1, C1QBP, SNORA21, AC109347.2, ESYT1, IL17RD, PCOLCE2, LGALS9, IGHV1OR21-1, ENSG00000270228, LOC644269, TPTE, ENSG00000272053, RND2, ENSG00000267268, FAM168A, MIR133A1HG, AP002856.1, E2F1, RN7SL751P, LOC100419356, AC034102.3, GPHN,
KRTCAP2, RNU6-789P, EXOSC1, MVP, BTG1, MMP28, PRRC2C, SPMIP9, IGHV7-81, NHP2, ZNF572, NUB1, ENSG00000232687, ATOSA, ADK, PCGF5, INPP5D, AC079385.3, AC233992.1, LRRC10, KATNAL1, SEPTIN7P2, UBN2, BCCIP, ENSG00000229211,
RNU4-14P, ENSG00000246100, FLVCR2, C1QTNF12, MED13L, ENSG00000279093, MIR4502, RLIG1, SGPP1, ENSG00000254798, ENSG00000271253, LINC02068, MIR1471, PDYN, HERPUD1, SUPT5H, HMGCS1P1, ENSG00000279663, TMOD1, BCL2L12, ENSG00000228616, LINC00957, SRRM3, PIK3IP1, MAPK8IP2,
AP001412.1, KPNA4, CALB2, AAR2, TMEM67, SNORD56B, WASF2, RXRA, AC012506.3, RPS19P1, ZEB1, RPS20P23, LPCAT2BP, ENSG00000228252, MTCO1P51, CADM2, RPL13P2, LCDR, DERL3, DYNLT5, SFXN1, HSD3B7, MED16, QRFPR, RABGEF1P2,
HS3ST5, SLC25A4, KRT18P59, INO80B-WBP1, ENSG00000223797, AL121917.2, OVOL1-AS1, RABGEF1, DNAJC27, LOC124904687, ENSG00000159247, ENSG00000237276, LOC124906892, ENSG00000279718, ENSG00000279791, KCTD2, TNNI2, ENSG00000279713, GABRR3, AC021188.1, DDX60, RNU6-1306P, HK3, NFIA-AS1, AC098614.1,
AP4M1, XPOT, ENSG00000213590, RPL23AP42, RNU6-1275P, AC005280.1, LINC00343, SHROOM3, ENSG00000227087, USP8, AC012511.1, ENSG00000251301, RPL36A, ENSG00000251348, WNT9A, ENSG00000241095, AC242426.3, ENSG00000275673, ORAI1, LRP12, AC103858.2, ENSG00000227854, RPL10A, SHROOM2, ENSG00000228340,
DCPH1, ATAT1, RPS11, POLA1, GMPPB, RNY3, SLC60A2-DT, ENSG00000257078, ARMC8, WDR36, RPL12P26, RPS21-DT, IPMK, ENSG00000253481, ERCC2, TOX2, HMGN1P16, ZNF14, ENSG00000215146, WDR93, RAB6C-AS1, AC106820.3, UXT-AS1, ENSG00000273184, ENSG00000196741,
ENSG00000222974, ENSG00000277358, ENSG00000205971, DUT-AS1, AF181450.1, AL031281.2, ST7-AS2, SEL1L, ENSG00000237351, ZNF8-DT, MRM3P1, CLCN5, KLK13, LOC105372295, DUX4L33, PYURF, ADAM7-AS2, ENSG00000257199, RPS10P30, AC127496.3, LOC124909376, PAPOLA, ENSG00000278593, AC093865.1, ARHGEF9,
ENSG00000282852, EIF2AK1, AL162311.3, ENSG00000234354, ENSG00000265798, ANO4, AL928921.1, LINC02401, ENSG00000254348, ENSG00000241673, C9orf163, RPP40, TAC3, C4orf36, FZD4, ENSG00000283224, ENSG00000274693, ENSG00000226971, SMC4P1, ENSG00000228839, ENSG00000279472, AL390037.1, PFKFB3-AS1, SNORD109B, ENSG00000248538,
THUMPD1, ZHX1, LINC01257, PABPN1, PPARG, NEUROG2-AS1, AC002428.2, LURAP1L, STAMBP, C3orf38, AL354984.2, AC004160.1, PPP1R14C, WHAMMP4, ENSG00000227088, AKAP7, ADCY10P1, SLC41A1, RNU4-15P, ZNF225-AS1, FGL1, ENSG00000256837, CREG2, LOC644909, ANLN,
ENSG00000251003, CLK1, GATA3-AS1, POTEH, ENSG00000270814, APBB3, ENSG00000228141, MYEF2, ZNF891, AC027243.1, LINC00161, VDAC1, CCDC110, ENSG00000259425, LOC124904542, AC068051.1, RNU6-405P, CREB3, AL353708.3, TLR5, ENSG00000249249, ENSG00000230992, PIGQ, AC104534.1, RN7SL39P,
AC092140.2, AL353807.2, ENSG00000231398, ENSG00000214003, DTWD1, ENSG00000239899, ENSG00000280132, MTDHP2, ESAM, ENSG00000283040, FBXO2, CR2, HIGD2A, ENSG00000227785, BARHL1, RNU6-649P, TM2D3, SLC25A3, MIR6815, ENSG00000250376, ENSG00000141858, MTCL2, MMP19, RCC2P5, ENSG00000283584,
TMEM147, AL353689.2, AC108751.4, ZNF606, ENSG00000234816, FBXW11, TMEM8B, HDAC7, ENSG00000258101, RANBP3-DT, GNA13, PLIN5, AC073218.1, HSD11B1-AS1, MDP1, ENSG00000238188, CMBL, TOR1B, ENSG00000232059, ELFN1, AC068724.1, MIR1289-1, RNY1P10, SPINK9, ZNF354C,
ENSG00000241067, TSPAN19, KLHDC3, ENSG00000283138, HDHD5-AS1, POU2F2, TRIO, AC012038.1, ENSG00000226004, AGO4, ALOX12, KCNQ2, OBSL1, TRIML1, ENSG00000227015, ENSG00000280034, AC018809.2, OSER1, CPSF1P1, DOK4, IGFBP1, SYNPO2, AL022334.2, SNORD1C, NEO1,
AC097358.2, UBAC1, HMGA2, VTRNA1-2, HMGCR, PJVK, GPD1L, GK5, TMEM18-DT, ENSG00000213453, ENSG00000267318, TLCD2, SNRPA1, DCAF13, COLQ, RIMS1, AC145207.1, FGF9, TRABD, ENSG00000224301, ENSG00000246627, ZNF562, ENSG00000254427, TDRD9, CDYL2,
ENSG00000250574, ENSG00000248019, SLC1A2, KCNJ10, POR, PHIP, GANC, ENSG00000267446, TMEM183A, RN7SL241P, UGT1A4, FYB1, SLC22A6, AF067845.1, DYNLT4, PCYT2, TOR1AIP1, TRAF6, MIR3185, AC068580.1, STOX1, TSTD3, TARS2, AC004870.4, RMND5B,
KIF12, SLC17A8, AC011773.1, AGGF1P7, CCDC188, GLRX2, KCNK17, COL17A1, FASTKD3, MT-CO3, ENSG00000276678, ENSG00000265428, FIZ1, RHOJ, CYP11B1, ZNHIT6, GUCY2D, PCDHGA8, MLECP1, ALX4, RRP1, LOC102724023, GPN2-AS1, ENSG00000250080, GPR161,
AC010201.1, ENSG00000258048, AGA, RNASEH1, CA14, APOO, C1QTNF1, ANKRD55, ENSG00000253552, UBE2T, ENSG00000274721, ARFGEF1, FRY, RANBP17, ENSG00000234636, NUSAP1, MYO1G, ENSG00000262008, UNC93B1, MRPL57, MIR339, ZBTB20-AS5, ENSG00000264659, ENSG00000234703, RNU5F-1,
METAP1D, GLYATL1, PNLIPRP1, HSD3B2, CXCR5, SOCS6, LRRC75A, GRIK1, LOC107984010, ENSG00000280406, ODAD4, TTC28, TNFAIP6, ERC2, KCNJ3, OTUB2, DET1, ERICH1, MTND2P15, ENSG00000250762, AL513314.1, RASAL2, AC040174.1, ACTL10, SCAT8,
SPRYD7, ZSCAN23, CD99L2, KAZN, AC107993.1, AC095050.1, GAL3ST2, ENSG00000249096, RN7SL380P, MPP3, GABPB2, RNU6-370P, NEIL3, STK25, COPE, GRIK2, RAD9A, AL355001.2, ENSG00000251204, LINC01753, DCD, PXDNL, SYNE1-AS1, NSG2, BCL11A,
PRSS22, ENSG00000272822, RNU6-1008P, MIR3680-2, ENSG00000231079, ISCU, LOC317727, MIR5680, YPEL2, RN7SL774P, TSNAX, ENSG00000234595, AC105390.1, C8orf34-AS1, RAB2A, NPSR1-AS1, OAZ2, ENSG00000254779, CHDH, IQCK, AL512652.1, TTF2, ENSG00000261702, ENSG00000283263, AC099063.1,
AC006967.2, ENSG00000234894, GTF2IP15, ZCCHC8, DDHD1-DT, SNORD115-30, ENSG00000259832, NEXN, ENSG00000279066, UBE2Z, ENSG00000267642, LINC02615, ENSG00000205412, RTF1, TRIM68, PBX3, TTC9B, PTENP1-AS, F2R, AC015813.1, BRI3, MPV17L2, ACP1, CEP120, ENSG00000213703,
PPAT, GSN, ENSG00000227081, AC007193.1, AL031714.1, APRT, ARF3, SNHG33, PXYLP1, ENSG00000253919, ENSG00000233937, DHX16, TBK1, ABCB10, GTF3C6, RN7SL339P, FOXJ3, CLIC2, CDH18, AGBL5-AS1, MOV10L1, GSE1, ENSG00000258513, SPART, SEZ6,
NT5DC2, ACTL9, TMEM266, RNU6-810P, ANG, LINC02275, TP53, HAND1, YJU2, RPS3AP43, AC022784.2, AC007679.1, ENSG00000204060, SETMAR, AL161729.2, ENSG00000223804, POLL, GRIP1, MRPL46, COPS8P3, RAB28, ZBTB18, RAB39B, KMT2D, AFMID,
AL158151.3, PPFIA2, ENSG00000204791, LOC100420226, PPP2R1B, MIRLET7G, RPL34P24, LINC01558, MAMSTR, ZNF747-DT, DSTN, MTFR2, ENSG00000232494, ZFYVE21, LINC01526, EN1, ZNF776, ENSG00000279708, MOGAT2, COX6B2, CCAR1, EGR3, PCDH1, SLC16A12-AS1, FUCA1,
MRPL57P8, C19orf53, TBCEL, CCNJ, LENG1, CASR, LOC122526780, CLCNKB, NEMP1, TNIP2, AC078802.1, IDH1-AS1, RNU4-92P, GPSM1, N4BP2L2, PROX1, EXO5, TMF1, TBC1D15, RARA, KRT18P65, ENSG00000267101, ANGEL1, BFSP1, PPP1R12C,
ENSG00000269954, LIPC, LOC107984851, GOLM2, LOC105375924, WDR43, FAM107A, ATOH1, TXNL4A, ZFYVE27, PUDP, ENSG00000271573, ENSG00000257666, AL020997.2, TP53I3, TBC1D22A, ENSG00000279162, ENSG00000255330, AL352979.2, GNL1, CPAP, PRSS57, UTRN, PID1, SRSF6,
PTPRE, ENSG00000230021, ENSG00000279360, ENSG00000151327, LINC01569, ENSG00000218986, BATF, AL122023.1, PARP2, AC106875.2, ETV5, CLDN15, LTBR, DPT, DNAJC19P4, AC074286.1, CTSC, MIR6507, ABI3, LINC00575, TMEM87A, POLR1B, ENSG00000179277, ENSG00000279764, GLMP,
LOC100421259, ETNK1-DT, GPR42, DCAF17, MUC3A, AFG3L1P, SDC4, ENSG00000227706, THOC2, ENSG00000259130, AC020656.2, UBAP1, PCTP, AC007637.1, CSTF3, MIR7153, STK32C, C20orf141, IKBIP, PDE6B, ENSG00000279354, PDS5A, ENSG00000273047, DDIT4L, VPS39,
AL049836.2, AL590867.1, LOC100128079, ZNF84-DT, ICA1L, TMEM178A, LINC01780, GJD2-DT, KCNH1, STARD13-AS, RNU6-1276P, RNA5SP18, RPL17P30, ENSG00000259161, OR4T1P, INSL3, ENSG00000260735, IGHV3-49, CASTOR1, RNF212B, PPATP1, ZNF782, ENSG00000256044, HUS1B, ISYNA1,
RSPH10B2, HOMER1, ENSG00000283663, MPZ, ZDHHC1P1, AC093484.4, BABAM2, MAPKAPK2, PRKAB1, ATXN1, ENSG00000241434, MGAT4C, ENSG00000253879, SRPX, CDC37, ANKRA2, ARAP1, MINDY4, FNBP4, AC040977.1, TC2N, ENSG00000278797, ACTR10, AC027514.1, IDH3G,
POLR2E, CDKN2B-AS1, ENSG00000271437, AC010198.1, LLPH-DT, TRIM16L, GSX2, DDX11L2, ENSG00000250115, AC092117.1, DOCK6, PRPF4, ZNF683, AK4P5, ENSG00000215483, MTSS1, MIR3188, DPY19L2P1, FGFR2, ENSG00000260729, NOTCH3, AL133215.3, HTR5A, AL355581.1, ENSG00000245059,
ATP2C1, LINC02453, LOC101927702, CCDC157, TMEM150C, LOC124900473, CYP4F11, SCUBE2, KCTD20, HDAC10, AC037441.2, FRMD6-AS1, ASB6, GTF2IRD2P1, RBM11, ENSG00000250349, ORMDL2, SH3PXD2A-AS1, SPRY2, ENSG00000253865, LPIN1, AL513320.1, SAP130, NPAP1P4, H3P42,
BCHE, KCNG3, PRDM5, GPSM2, PSIP1, LOC124905270, USP10, NCAPD3, ENSG00000253439, ENSG00000224806, SENP1, ENSG00000270419, CCDC38, SLC37A4, PRKCG, LRP1B, LOC102724087, ENSG00000267717, PNCK, STARD7, GRAMD1A, ERICH6, SCGB3A1, KCNJ2-AS1, ENSG00000176124

Factor: MYCN (MYCN proto-oncogene, bHLH transcription factor)
